negative regulation of receptor guanylyl cyclase signaling pathway
Dictyostelium discoideum, Gene Ontology annotations

Any process that decreases the rate, frequency or extent of receptor guanylyl cyclase signaling pathway.

Identifier: GO:0010754
Synonyms: negative regulation of cGMP-mediated signalling
Parent terms: is a negative regulation of signal transduction
Regulates: negatively regulates receptor guanylyl cyclase signaling pathway
Aspect: biological process
Evidence codes: IMP mutant phenotype

Genes annotated directly (2):
- gpaI (G-protein subunit alpha 9): acts upstream of or within, IMP PMID:15059962
- ctnA (component of the counting factor complex): acts upstream of or within, IMP (regulates cell-cell adhesion; causally upstream of aggregation involved in sorocarp development) PMID:11371560
